# mesenchymal cell development (GO:0014031)

Organism: Rattus norvegicus
Source: miEAA, GO Annotations indirect mature

microRNAs (5):
rno-miR-1-3p, rno-miR-34a-3p, rno-miR-15b-5p, rno-miR-16-5p, rno-miR-34a-5p
